# tRNA binding

Organism: Pseudomonas aeruginosa PAO1
Source: Gene Ontology annotations
Aspect: molecular function
Evidence codes: IBA biological aspect of ancestor; IEA electronic annotation

Binding to a transfer RNA.

Genes annotated directly (4):
- lysS (lysine--tRNA ligase): enables, IBA
- PA0022 (threonylcarbamoyl-AMP synthase): enables, IBA
- selB (selenocysteine-specific elongation factor): contributes to, IBA
- trmA (tRNA (uracil-5-)-methyltransferase): enables, IBA

Genes annotated directly: enables, IEA (22):
- cca (multifunctional tRNA nucleotidyl transferase/2'3'-cyclic phosphodiesterase/2'nucleotidase/phosphatase)
- csaA (molecular chaperone CsaA)
- gltX (glutamate--tRNA ligase)
- ileS (isoleucine--tRNA ligase)
- metG (methionine--tRNA ligase)
- PA2795 (tRNA-dihydrouridine synthase A)
- PA3129 (tRNA-dihydrouridine synthase C)
- PA3806 (23S rRNA (adenine(2503)-C(2))-methyltransferase RlmN)
- PA4595 (ABC transporter ATP-binding protein)
- PA4672 (peptidyl-tRNA hydrolase)
- PA4852 (hypothetical protein)
- PA5079 (D-tyrosyl-tRNA(Tyr) deacylase)
- pheS (phenylalanine--tRNA ligase subunit alpha)
- pheT (phenylalanine--tRNA ligase subunit beta)
- rnpA (ribonuclease P)
- rph (ribonuclease PH)
- rplE (50S ribosomal protein L5)
- rpsG (30S ribosomal protein S7)
- rpsJ (30S ribosomal protein S10)
- rpsL (30S ribosomal protein S12)
- rpsM (30S ribosomal protein S13)
- thiI (thiamine biosynthesis protein ThiI)

Identifier: GO:0000049
Parent terms: is a RNA binding
